Organism: Mus musculus
Source: Enrichr library WikiPathways 2016
Set type: genes taking part in a curated pathway
Resource: http://www.wikipathways.org/index.php/Download_Pathways

Genes (9):
- Fech (ferrochelatase)
- Alas1 (aminolevulinic acid synthase 1)
- Hmbs (hydroxymethylbilane synthase)
- Cpox (coproporphyrinogen oxidase)
- Alas2 (aminolevulinic acid synthase 2, erythroid)
- Uros (uroporphyrinogen III synthase)
- Ppox (protoporphyrinogen oxidase)
- Alad (aminolevulinate, delta-, dehydratase)
- Urod (uroporphyrinogen decarboxylase)

Set: Heme Biosynthesis Mus musculus WP18
